Organism: Homo sapiens
Source: Enrichr library Allen Brain Atlas 10x scRNA 2021
Set type: marker genes of a cell type
Resource: https://portal.brain-map.org/

Up-regulated or higher (21):
LOC102724514, RDX, SLC44A3-AS1, OGDH, ZNF83, SVIL, GPR22, HS6ST2, PRPSAP1, HFM1, FAM78B, GPR75-ASB3, MGST2, DYNLT5, LOC105374013, PPARG, DCBLD2, C1QTNF3-AMACR, AGL, LGR4, NBPF1

Down-regulated or lower (25):
TMEFF2, GPM6B, RXFP1, CDH2, CDH9, BMERB1, KIAA1549L, ANKRD30BL, FSTL5, TLK1, SHANK2, KCNQ3, CELF5, BRINP1, MPPED1, GRID2, ANKRD55, ADCY2, ROBO2, BCL11A, KCNB1, ST6GALNAC5, KCND3, AMMECR1, CDH10

Gene set: Human Inh L5-6 PVALB MEPE
